Organism: Homo sapiens
Source: DSigDB
Evidence: ChEMBL activity

Targets (2):
- CBX1 (chromobox 1): Potency 35481.3 nM
- EHMT2 (euchromatic histone lysine methyltransferase 2): Potency 1412.5 nM

Compound: benserazide
